Phenotype: branchiostegal ray 2
Species: Danio rerio
Database: ZFIN single-gene phenotypes, by affected structure or process
Description: Branchiostegal ray 2 is between rays 1 and 3 and ossifies second.
Identifier: ZFA:0001281
Synonyms: branchiostegal rays 2
Parent terms: is a branchiostegal ray
Aspect: zebrafish anatomy

Genes whose perturbation gives this phenotype (1):
- shoc2 (SHOC2 leucine rich repeat scaffold protein): (ossification decreased occurrence) shoc2<uky102/uky102> ZDB-PUB-181018-7; (ossification decreased occurrence) shoc2<uky101/uky101> ZDB-PUB-181018-7
